HP_LIPOMA
Homo sapiens, MSigDB 2026.2.Hs, Human Phenotype Ontology

Lipoma. Benign neoplasia derived from lipoblasts or lipocytes of white or brown fat. May be angiomatous or hibernomatous. [MPATH:417]

Exact source: HP:0012032

Members (26):
- AKT1 (AKT serine/threonine kinase 1)
- ALX3 (ALX homeobox 3)
- APC (APC regulator of Wnt signaling pathway)
- CDC73 (cell division cycle 73)
- COQ6 (coenzyme Q6, monooxygenase)
- FGFR1 (fibroblast growth factor receptor 1)
- FUZ (fuzzy planar cell polarity protein)
- HOXA13 (homeobox A13)
- LZTR1 (leucine zipper like post translational regulator 1)
- MAD1L1 (mitotic arrest deficient 1 like 1)
- MNX1 (motor neuron and pancreas homeobox 1)
- MSTO1 (misato mitochondrial distribution and morphology regulator 1)
- NF1 (neurofibromin 1)
- NF2 (NF2, moesin-ezrin-radixin like (MERLIN) tumor suppressor)
- PIK3CA (phosphatidylinositol-4,5-bisphosphate 3-kinase catalytic subunit alpha)
- PPP2R5C (protein phosphatase 2 regulatory subunit B'gamma)
- PTEN (phosphatase and tensin homolog)
- RNU5B-1 (RNA, U5B small nuclear 1)
- RPL10 (ribosomal protein L10)
- SMARCB1 (SWI/SNF related BAF chromatin remodeling complex subunit B1)
- TAF1 (TATA-box binding protein associated factor 1)
- TBXT (T-box transcription factor T)
- TRAPPC14 (trafficking protein particle complex subunit 14)
- VANGL1 (VANGL planar cell polarity protein 1)
- VANGL2 (VANGL planar cell polarity protein 2)
- ZRSR2 (zinc finger CCCH-type, RNA binding motif and serine/arginine rich 2)
